Organism: Homo sapiens
Source: Harmonizome dataset NURSA Protein Complexes
Set type: protein complex
Association: protein-protein complex associations by identification of protein in complex recovered using IP-MS
Measurement: protein complex by immuno-precipitation followed by mass spectrometry

Genes (373):
RPS27A EIF4A3 BCL7B RUVBL1 PKM EIF4G1 FIP1L1 POLDIP3 RPL15 POLR2E SPTAN1 TOX3 LMNA MATR3 RGPD3 PDCD6IP FLNA CCT5 HNRNPR CNOT9 KIF23 VIM GAPDH RBBP4 POLD1
BCAS2 WRNIP1 KTI12 PGAM1 DHX15 RPS7 EXOSC8 GTF3C1 NPM1 HNRNPM BAG2 NACA ZEB2 TAF15 PRPF8 SET PARP1 EEF1D NKRF HSPA1B U2AF1 MAGED2 STRAP DROSHA RBM39
RFC2 HSP90AB1 TAF6 EFTUD2 PABPC4 TUBA3E HNRNPA3 LSM11 SF3B2 TUBB3 RPL14 PRKDC ATP8A2 CCT2 SF3A1 RBM10 PUF60 TOP2B LUC7L2 BRIX1 MEPCE HSPA8 TMPO RIF1 FASN
EIF2S1 TARDBP HUWE1 PLEC CAND1 YKT6 CCAR2 PHGDH DDB1 RPL18A CPT1B XRN2 U2SURP CARD11 SMN1 DDX20 MKI67 HP1BP3 NUDT21 RUVBL2 RPS4X PRKRIP1 TUBA4A ALYREF H1-1
RPS20 SMARCA5 TOP2A CHERP GCN1 SNRPA FUS SSB GPI HSP90B1 TRDN SNRPC PPIB PCBP1 DDX50 EEF2 TEAD4 ASH2L ACACA TAF10 EEF1A1 CKAP5 PGK1 UBA1 RPL7
GEMIN8 RPS6 DDX21 HNRNPU IGFBP3 AIP MDC1 GATAD2B ZNF687 RBMX PDIA6 RAN TRIP13 SF3B1 DSP HNRNPC OBSCN SEC16A HSPA6 AHSA1 U2AF2 CYP24A1 RPS8 SRRM2 HNRNPK
TMOD3 PLIN3 YWHAZ LYAR EXOSC6 UBE2K RPL10A DCD PRRC2C LUC7L EIF4A2 ANKRD62 LUC7L3 ENO1 ANXA1 RFC4 DDX3Y EIF3G HNRNPA0 SMARCC2 LOC344382 TBC1D8 YWHAG VPS13A RPL19
DDX39A HSPA5 YTHDC2 SNRPB2 MTOR PRPF40A CHD6 NUMA1 SYNCRIP DIDO1 YLPM1 EEF1A2 DDX5 RPLP0 TPR EIF3F MMP3 PURB SCAF4 RBM25 TCOF1 CAPZA1 ACTC1 XPO1 ACTL6A
RBM14 RPL6 DHX9 MPHOSPH6 XRCC6 SNRPN IQGAP1 RFC3 SMC1A HSP90AA1 EEF1G POLR1E NIBAN2 PSME3 RPL7A PSMC6 PRDX1 SNRNP70 BYSL SF3A3 TERF2IP NUCLEOLIN SMARCA4 CHD4 HSPB1
RPP38 PPP1CB S100A7 NOP56 MYL12A WDR36 USO1 MOB1A NEFM NOLC1 DKC1 PRDX2 RAVER1 HNRNPH2 TRIM28 RPS3A TOX4 PBRM1 RFC5 SCAF11 PDCD6 RCN1 YBX1 TOE1 NONO
HNRNPA2B1 STAT5A TPM3 PLOD1 RPS2 CACYBP RPS9 RBM17 PTBP1 RPS3 FBL TUBB SPTBN1 RANGAP1 WDR82 RPL21 USP39 FEN1 NELFB CHD8 TKT ZNF326 BPTF SNRPA1 NDRG1
PPP1CC EIF6 HNRNPA1 HNRNPUL1 MYH9 EIF4A1 POLR1C TENT2 RACGAP1 CDC5L COPZ1 YBX3 ACTB DDX17 SERBP1 RXRB PPP1R10 TOP1 MBLAC1 EBNA1BP2 EXOSC9 LYZ RPS4Y1 RANBP2 EXOSC7
HDAC1 EWSR1 APOE ALDOA SRSF7 CLASP2 HSPD1 RBM4 RPL11 RPL10 RPL18 RPL17P39 ANXA2 DYNC1LI2 PTPRD TANC2 HNRNPLL GTF2I TPI1 HNRNPAB EPRS1 RPL23A ATP2A2 P4HB PATL1
RRP1 AHNAK LDHB LMTK1 RFC1 ELAVL1 CNOT11 PPP1CA PABPC1 RPL8 TUBB4B KDM4A CCT7 RPL13A FAM161A WNK1 HNRNPF RPL3L SF3B3 ACAP3 H1-10 PCBP2 DDX46 ILF3 H1-3
GEMIN4 HSPA1L RPL13 TUBA1B CNOT7 MOV10 NUDC MYH14 S100A9 ILF2 GEMIN5 RPL3 PRDX6 RPL4 DYNC1H1 COIL TLN1 LOC653155 RBMXL1 ARHGEF2 DNM2 DDX18 PRPF19

Gene list: BL1354 (FUS)
